RNA endonuclease activity producing 5'-phosphomonoesters, hydrolytic mechanism
Canis lupus familiaris, Gene Ontology annotations

Catalysis of the hydrolysis of ester linkages within ribonucleic acids by creating internal breaks to yield 5'-phosphomonoesters.

Identifier: GO:0016891
Synonyms: endoribonuclease activity, producing 5'-phosphomonoesters
Parent terms: is a RNA endonuclease activity; is a hydrolase activity, acting on ester bonds
Child terms with annotated genes: RNA-DNA hybrid ribonuclease activity (4); ribonuclease III activity (3); ribonuclease P activity (14); RNA lariat debranching enzyme activity (1); 3'-tRNA processing endoribonuclease activity (2); endoribonuclease activity, cleaving siRNA-paired mRNA (1); endoribonuclease activity, cleaving miRNA-paired mRNA (1); phosphodiesterase decapping endonuclease activity (1)
Aspect: molecular function
Evidence codes: IBA biological aspect of ancestor; IEA electronic annotation

Genes annotated directly (5):
- ENDOV (endonuclease V): enables, IBA; IEA
- ELAC1 (elaC ribonuclease Z 1): enables, IEA
- PLD6 (phospholipase D family member 6): enables, IBA; IEA
- AGO2 (argonaute RISC catalytic component 2): enables, IEA
- DICER1 (dicer 1, ribonuclease III): enables, IEA

Further genes annotated to more specific terms (23):
- Canis lupus familiaris (dog) Nuclear RNase P (ENSCAFG00000027680.3, ENSCAFG00030012940.1, ENSCAFG00040020451.1, ENSCAFG00845026457.1)
- Canis lupus familiaris (dog) Nuclear RNase P (ENSCAFG00000027967.2, ENSCAFG00845008932.1)
- Canis lupus familiaris (dog) Nuclear RNase P (ENSCAFG00000028119.2, ENSCAFG00030001406.1, ENSCAFG00040000415.1, ENSCAFG00845018452.1)
- Canis lupus familiaris (dog) Nuclear RNase P (ENSCAFG00000047221.2, ENSCAFG00030006601.1, ENSCAFG00040020513.1, ENSCAFG00845009468.1)
- Canis lupus familiaris (dog) Nuclear RNase P (ENSCAFG00000051571.1, ENSCAFG00030008943.1, ENSCAFG00040008957.1, ENSCAFG00845021682.1)
- DBR1 (debranching RNA lariats 1)
- DROSHA (drosha ribonuclease III)
- ELAC2 (elaC ribonuclease Z 2)
- FEN1 (flap structure-specific endonuclease 1)
- MRPL44 (mitochondrial ribosomal protein L44)
- NUDT16 (nudix hydrolase 16)
- NYNRIN (NYN domain and retroviral integrase containing)
- POP1 (POP1 homolog, ribonuclease P/MRP subunit)
- POP5 (POP5 homolog, ribonuclease P/MRP subunit)
- POP7 (POP7 homolog, ribonuclease P/MRP subunit)
- PRORP (protein only RNase P catalytic subunit)
- RNASEH1 (ribonuclease H1)
- RNASEH2A (ribonuclease H2 subunit A)
- RPP25 (ribonuclease P and MRP subunit p25)
- RPP30 (ribonuclease P/MRP subunit p30)
- RPP38 (ribonuclease P/MRP subunit p38)
- RPP40 (ribonuclease P/MRP subunit p40)
- RPPH1 (ribonuclease P RNA component H1)
